Organism: Homo sapiens
Source: KEA3, PhosphoNetworks.rawKSI library
Content: substrates found on protein microarrays (PhosphoNetworks)

Substrates (57):
- SOX13 (SRY-box transcription factor 13)
- FOXF1 (forkhead box F1)
- LAS1L (LAS1 like ribosome biogenesis factor)
- THOC1 (THO complex subunit 1)
- GTF2I (general transcription factor IIi)
- SRRM3 (serine/arginine repetitive matrix 3)
- GTF2A1 (general transcription factor IIA subunit 1)
- NAA38 (N-alpha-acetyltransferase 38, NatC auxiliary subunit)
- ZFP30 (ZFP30 zinc finger protein)
- HMG20B (high mobility group 20B)
- ZBTB9 (zinc finger and BTB domain containing 9)
- CNBP (CCHC-type zinc finger nucleic acid binding protein)
- CSRP3 (cysteine and glycine rich protein 3)
- TEAD2 (TEA domain transcription factor 2)
- TSPYL3 (TSPY like 3)
- SNRPN (small nuclear ribonucleoprotein polypeptide N)
- RBM27 (RNA binding motif protein 27)
- POLD4 (DNA polymerase delta 4, accessory subunit)
- GATA3 (GATA binding protein 3)
- TRIM32 (tripartite motif containing 32)
- CHGB (chromogranin B)
- SSX3 (SSX family member 3)
- ZNF76 (zinc finger protein 76)
- LRRFIP1 (LRR binding FLII interacting protein 1)
- DDX4 (DEAD-box helicase 4)
- RUVBL1 (RuvB like AAA ATPase 1)
- RECQL (RecQ like helicase)
- PRMT8 (protein arginine methyltransferase 8)
- DDX25 (DEAD-box helicase 25)
- NFATC4 (nuclear factor of activated T cells 4)
- RBPMS (RNA binding protein, mRNA processing factor)
- UNG (uracil DNA glycosylase)
- CAMKK1 (calcium/calmodulin dependent protein kinase kinase 1)
- KCNIP4 (potassium voltage-gated channel interacting protein 4)
- NR5A1 (nuclear receptor subfamily 5 group A member 1)
- CBL (Cbl proto-oncogene)
- SAP18 (Sin3A associated protein 18)
- NUP133 (nucleoporin 133)
- MAGEB1 (MAGE family member B1)
- ATAD3B (ATPase family AAA domain containing 3B)
- ZMYM5 (zinc finger MYM-type containing 5)
- RUVBL2 (RuvB like AAA ATPase 2)
- KHDRBS1 (KH RNA binding domain containing, signal transduction associated 1)
- MAPKAP1 (MAPK associated protein 1)
- MRM1 (mitochondrial rRNA methyltransferase 1)
- PITX1 (paired like homeodomain 1)
- CUEDC2 (CUE domain containing 2)
- SCO1 (synthesis of cytochrome C oxidase 1)
- LARP1 (La ribonucleoprotein 1, translational regulator)
- ZNF343 (zinc finger protein 343)
- PPP1R8 (protein phosphatase 1 regulatory subunit 8)
- LZTS3 (leucine zipper tumor suppressor family member 3)
- BLZF1 (basic leucine zipper nuclear factor 1)
- SSX2 (SSX family member 2)
- KHDRBS2 (KH RNA binding domain containing, signal transduction associated 2)
- PPP2R5D (protein phosphatase 2 regulatory subunit B'delta)
- MYEF2 (myelin expression factor 2)

Kinase: FRK (fyn related Src family tyrosine kinase)
